extraction of mislocalized protein from ER membrane
Canis lupus familiaris, Gene Ontology annotations

The removal of a mislocalized protein from the endoplasmic reticulum (ER) membrane.

Identifier: GO:0140569
Parent terms: is a extraction of mislocalized protein from membrane
Aspect: biological process
Evidence codes: IEA electronic annotation

Genes annotated directly (1):
- ATP13A1 (ATPase 13A1): involved in, IEA
